Organism: Homo sapiens
Source: Alliance of Genome Resources disease annotations
Evidence codes: IAGP association of genotype and phenotype; IEP expression pattern

Associated genes (4):
- CAT (catalase): marker, IEP PMID:22532869
- IL1RN (interleukin 1 receptor antagonist): marker, IEP PMID:10341365
- COMT (catechol-O-methyltransferase): implicated, IAGP PMID:24762091
- CCL2 (C-C motif chemokine ligand 2): marker, IEP PMID:19924498

Further genes annotated to more specific terms (9):
C3, CFB, GSTM1, HAVCR2, HLA-B, LTA, OTULIN, TNF, VDR

Disease: fibromyalgia
A syndrome that is is characterized by chronic widespread musculoskeletal pain, fatigue, sleep disturbances, cognitive dysfunction and depression.
Identifier: DOID:631
Synonyms: Diffuse Myofascial Pain Syndrome; fibromyalgia-fibromyositis syndrome; Fibromyalgias; Fibrositis; Muscular Rheumatism; Primary Fibromyalgia
Parent terms: is a muscular disease; is a rheumatic disease; is a syndrome; is a myositis
Child terms with annotated genes: panniculitis (9)
